Organism: Bos taurus
Source: Gene Ontology annotations
Aspect: molecular function
Evidence codes: IBA biological aspect of ancestor; IEA electronic annotation

Genes annotated directly (3):
- INPP5B (inositol polyphosphate-5-phosphatase B): enables, IEA
- SYNJ1 (synaptojanin 1): enables, IBA; IEA
- SYNJ2 (synaptojanin 2): enables, IBA

GO term: inositol-1,4,5-trisphosphate 5-phosphatase activity
Catalysis of the reaction: 1D-myo-inositol 1,4,5-trisphosphate + H2O = 1D-myo-inositol 1,4-bisphosphate + phosphate.
Identifier: GO:0052658
Parent terms: is a inositol-polyphosphate 5-phosphatase activity
